microRNA set: AC112229.7
Species: Homo sapiens
Database: miEAA, NPInter mature

microRNAs (1):
- hsa-miR-106a-3p
